Gene list: increased respiratory system tumor incidence
Species: Mus musculus (genes given as human orthologs)
Database: Harmonizome dataset MPO Gene-Phenotype Associations
Description: greater than the expected number of tumors originating in the respiratory system in a given population in a given time period (Mammalian Phenotype Ontology, MP_0010298)
Link: http://www.informatics.jax.org/searches/Phat.cgi?id=MP:0010298
Set type: phenotype
Association: gene-phenotype associations from phenotyping studies of knockout mice
Measurement: association by various assays depending on phenotype

Genes (87):
- ATAD5 (ATPase family AAA domain containing 5)
- AURKA (aurora kinase A)
- BECN1 (beclin 1)
- BIN3 (bridging integrator 3)
- BRAF (B-Raf proto-oncogene, serine/threonine kinase)
- BTG3 (BTG anti-proliferation factor 3)
- BUB1 (BUB1 mitotic checkpoint serine/threonine kinase)
- BUB1B (BUB1 mitotic checkpoint serine/threonine kinase B)
- CBX7 (chromobox 7)
- CDKN1A (cyclin dependent kinase inhibitor 1A)
- CDKN1B (cyclin dependent kinase inhibitor 1B)
- CDKN2A (cyclin dependent kinase inhibitor 2A)
- CDKN2C (cyclin dependent kinase inhibitor 2C)
- CHUK (component of inhibitor of nuclear factor kappa B kinase complex)
- CUL9 (cullin 9)
- DCLRE1A (DNA cross-link repair 1A)
- DKC1 (dyskerin pseudouridine synthase 1)
- DNA2 (DNA replication helicase/nuclease 2)
- DNAI7 (dynein axonemal intermediate chain 7)
- DOK1 (docking protein 1)
- DOK2 (docking protein 2)
- DOK3 (docking protein 3)
- E2F1 (E2F transcription factor 1)
- EAF2 (ELL associated factor 2)
- F3 (coagulation factor III, tissue factor)
- FEN1 (flap structure-specific endonuclease 1)
- FZR1 (fizzy and cell division cycle 20 related 1)
- GPRC5A (G protein-coupled receptor class C group 5 member A)
- GPX7 (glutathione peroxidase 7)
- HACE1 (HECT domain and ankyrin repeat containing E3 ubiquitin protein ligase 1)
- HCK (HCK proto-oncogene, Src family tyrosine kinase)
- HIC1 (HIC ZBTB transcriptional repressor 1)
- IFNG (interferon gamma)
- IL12RB2 (interleukin 12 receptor subunit beta 2)
- KRAS (KRas proto-oncogene, GTPase)
- LMO7 (LIM domain 7)
- LZTS1 (leucine zipper tumor suppressor 1)
- MAD1L1 (mitotic arrest deficient 1 like 1)
- MAD2L1 (mitotic arrest deficient 2 like 1)
- MCM4 (minichromosome maintenance complex component 4)
- MEN1 (menin 1)
- MLH1 (mutL homolog 1)
- MSH2 (mutS homolog 2)
- NBN (nibrin)
- NF1 (neurofibromin 1)
- NF2 (NF2, moesin-ezrin-radixin like (MERLIN) tumor suppressor)
- NKX2-8 (NK2 homeobox 8)
- NUDT1 (nudix hydrolase 1)
- OGG1 (8-oxoguanine DNA glycosylase)
- PINX1 (PIN2 (TERF1) interacting telomerase inhibitor 1)
- PLK1 (polo like kinase 1)
- PLK3 (polo like kinase 3)
- POLD1 (DNA polymerase delta 1, catalytic subunit)
- POLE (DNA polymerase epsilon, catalytic subunit)
- PPP2R1A (protein phosphatase 2 scaffold subunit Aalpha)
- PRDM2 (PR/SET domain 2)
- PRDX1 (peroxiredoxin 1)
- PRF1 (perforin 1)
- PSMB9 (proteasome 20S subunit beta 9)
- RASSF1 (Ras association domain family member 1)
- RASSF5 (Ras association domain family member 5)
- RB1 (RB transcriptional corepressor 1)
- RGPD1 (RANBP2 like and GRIP domain containing 1)
- RINT1 (RAD50 interactor 1)
- ROBO1 (roundabout guidance receptor 1)
- S100A4 (S100 calcium binding protein A4)
- SCRIB (scribble planar cell polarity protein)
- SIRT2 (sirtuin 2)
- SMAD4 (SMAD family member 4)
- SMAD9 (SMAD family member 9)
- SMG1 (SMG1 nonsense mediated mRNA decay associated PI3K related kinase)
- SPRY2 (sprouty RTK signaling antagonist 2)
- SRPX (sushi repeat containing protein X-linked)
- SSBP2 (single stranded DNA binding protein 2)
- TGFBI (transforming growth factor beta induced)
- TNK1 (tyrosine kinase non receptor 1)
- TOM1L2 (target of myb1 like 2 membrane trafficking protein)
- TP53 (tumor protein p53)
- TP63 (tumor protein p63)
- TP73 (tumor protein p73)
- TPX2 (TPX2 microtubule nucleation factor)
- TRIM62 (tripartite motif containing 62)
- TSC2 (TSC complex subunit 2)
- USP44 (ubiquitin specific peptidase 44)
- WWOX (WW domain containing oxidoreductase)
- XPA (XPA, DNA damage recognition and repair factor)
- XPC (XPC complex subunit, DNA damage recognition and repair factor)
